# ZNF112 (zinc finger protein 112)

Organism: Homo sapiens
Source: ChEA3 tissue library, adipose
Content: genes co-expressed with the factor in samples of this tissue

Co-expressed genes (300):
KIAA1586, RPE, RLIG1, MSANTD4, ELMOD2, SMARCAD1, SLC30A9, TWF1, FKTN, CROT, ZBED8L, NOC3L, ZNF146, UTP23, TMX3, CAND1, RPAP3, ZNF214, C6orf120, BBS7, TMTC3, BTBD1, ASB7, SSR1, RBM45,
ARL6, TIPRL, ANKRD13C, PIGK, EFCAB7, CHIC1, THAP1, TRIM23, USO1, YME1L1, TMED7, MAP3K7, AASDH, CLDN12, AP1AR, ZNF287, EXTL2, COPB1, SIKE1, ZBTB6, PHAX, BIVM, ATAD1, GNG12, SMIM13,
ZNF184, ZNF770, SOCS6, ZNF616, ETAA1, EDEM3, KBTBD6, DHX29, CHM, ZNF12, RIMOC1, TBK1, RAB3GAP1, ZFP1, CMTR2, POLR2B, CDC27, ERGIC2, COIL, TWSG1, SPAST, SLC30A6, VTA1, SNX14, EFR3A,
ZZZ3, TMED10, TMEM184C, ZNF300, SLC35A5, MTDH, GOPC, RARS1, PRRC1, ZNF501, TRMT11, CARNMT1, SKIC3, ZMPSTE24, IFT80, ZNF260, KLHL9, ABRAXAS2, CUL2, RWDD4, PPP4R2, OTUD6B, LRCH2, ZUP1, GSKIP,
COPB2, DESI2, LMAN1, WDCP, IFT57, ZNF230, DPY19L3, ARL1, CLIC4, TTC8, EIF2S1, RMDN2, PRKD3, ZNF879, ZNF229, DDX20, MTFR1, IFT74, MBLAC2, SPCS3, FPGT, SDAD1P1, POLR2M, APPBP2, PRPF40A,
VEZT, COMMD2, DCPH1, PIBF1, ZFR, HSF2, KRR1, RECQL, ZMYM1, CCDC43, REEP3, ZNF613, STT3B, NKAPD1, CAPZA1, DCAF17, C10orf88, MYNN, RNF170, RBBP9, MIB1, EPRS1, PLRG1, IBTK, RANBP6,
PTPDC1, FBXO28, TBC1D23, LYRM2, TMEM263, VPS37A, GTF2H3, MED21, CCDC77, TRAM1, ZNF354C, UFM1, LMBRD2, TMEM117, HSPA13, GRSF1, G3BP2, XRCC5, RBAK, FAF2, FSBP, MAGT1, IL17RB, TRMT1L, ZNF627,
ZNF227, PUS3, TTC27, ZNF597, GTF2H2C_2, TMA16, DNM1L, HCFC2, CDC50A, ZNF607, CUL5, ZNF614, DENR, ANKIB1, CNIH1, ZBED8, TMEM181, COMMD8, TRIQK, WDR41, ARB2A, CDC40, BBS12, DHX32, MINPP1,
TDG, BET1, PPAT, ARHGAP12, DSCC1, MTREX, GORAB, MICU2, PIGN, DCLRE1A, GTF2E1, ITGAV, FASTKD2, CLCN3, ZNF280C, RFK, ARMCX5, NUFIP1, ATL1, PI4K2B, YIPF5, ATP11C, TAF2, HELQ, NAPEPLD,
GIN1, ADD3, BZW1, WDR5B, NSUN3, DCAF13, UBTD2, STAM2, FBXO30, AASDHPPT, ABCD3, CPSF3, WASHC4, SLC25A46, CEBPZ, C8orf48, ZNF416, FAM114A2, MAN2A1, NAA30, ALG6, GALNT4, XRCC4, TNPO1, GTF2F2,
DPY19L1, SOCS5, BIRC2, CAAP1, ZBTB24, BMI1, ZNF45, ZNF92, GUF1, CPNE3, SEC31A, ANKRA2, TMEM167A, ERI1, SPRTN, SLC30A1, TBCEL, FASTKD3, ELP2, AGPS, HBS1L, ZNF572, MKRN2, CDK7, SAMD15,
SRP72, POLR3G, FBXO45, TLCD5, FKBP14, LRRC40, FIGNL1, OAT, ZDHHC20, ARFGAP3, SCFD1, PIH1D2, RAB10, TMED2, TRIM37, PAQR3, ZNF239, PRMT3, MAP9, ZBTB1, ELOVL4, TXNDC15, TFAM, GPC6, ZNF565
